Diarrhea and vomiting, symptom
Homo sapiens, DisGeNET, all sources

UMLS: C0474496
Class: Sign or Symptom

Score below 0.1, mostly text-mined (9):
- CHN1 (chimerin 1)
- CYP19A1 (cytochrome P450 family 19 subfamily A member 1)
- HRAS (HRas proto-oncogene, GTPase)
- IL5 (interleukin 5)
- IL13 (interleukin 13)
- LIPA (lipase A, lysosomal acid type)
- NR4A3 (nuclear receptor subfamily 4 group A member 3)
- DGAT1 (diacylglycerol O-acyltransferase 1)
- PID1 (phosphotyrosine interaction domain containing 1)
